Organism: Candida albicans SC5314
Source: Candida Genome Database phenotype annotations

Genes whose perturbation gives this phenotype (1):
- CRZ1 (DNA-binding transcription factor): null, homozygous diploid, classical genetics PMID:16468987

Phenotype: resistance to chemicals: normal (lithium(1+))
Parent terms: is a resistance to chemicals: normal
